BABAM2-AS1 (BABAM2 antisense RNA 1)
Homo sapiens, LncTarD

Positively regulated targets (1):
- NR4A3 (nuclear receptor subfamily 4 group A member 3): Non-small cell lung cancer, transcriptional regulation, cell growth(-);cell survival(-); PMID 30227111
